Organism: Canis lupus familiaris
Source: Gene Ontology annotations
Aspect: cellular component
Evidence codes: IBA biological aspect of ancestor; IEA electronic annotation

Genes annotated directly: part of, IEA; IBA (9):
A0A8I3MKK5, A0A8I3MVR8, A0A8I3N3U1, A0A8I3NRQ5, A0A8I3PWE7, A0A8I3RX57, APOOL, LOC102152929, LOC119870656

Genes annotated directly: part of, IEA (7):
A0A8I3NVB2, A0A8I3QF72, CHCHD3, IMMT, MICOS10, MICOS13, PLXNA1

GO term: MICOS complex
Mitochondrial inner membrane complex involved in maintenance of crista junctions, inner membrane architecture, and formation of contact sites to the outer membrane. In Saccharomyces cerevisiae the complex has six subunits: MIC10, MIC12, MIC19, MIC26, MIC27, and MIC60.
Identifier: GO:0061617
Synonyms: Fcj1 complex; MINOS complex; mitochondrial contact site and cristae organizing system; MitOS complex
Parent terms: is a inner mitochondrial membrane protein complex
